Organism: Homo sapiens
Source: Gene Ontology annotations
Aspect: molecular function
Evidence codes: EXP inferred from experiment; IBA biological aspect of ancestor; IDA direct assay; IEA electronic annotation; ISS sequence or structural similarity

Genes annotated directly (9):
- STARD5 (StAR related lipid transfer domain containing 5): enables, EXP PMID:23337244
- AKR1C2 (aldo-keto reductase family 1 member C2): enables, IDA PMID:8573067; IBA
- PYGL (glycogen phosphorylase L): enables, IDA PMID:12204691
- NR1H4 (nuclear receptor subfamily 1 group H member 4): enables, IDA (has input chenodeoxycholic acid) PMID:21757002; IDA PMID:23767959; IEA; IBA
- AKR1C1 (aldo-keto reductase family 1 member C1): enables, IDA PMID:8486699; IBA
- PLA2G1B (phospholipase A2 group IB): enables, ISS; ISS PMID:7060561
- NAPEPLD (N-acyl phosphatidylethanolamine phospholipase D): enables, IDA PMID:27571266
- AKR1C4 (aldo-keto reductase family 1 member C4): enables, IBA
- AKR1C3 (aldo-keto reductase family 1 member C3): enables, IBA

Further genes annotated to more specific terms (2):
VDR, TULP3

GO term: bile acid binding
Binding to a bile acid, a steroid carboxylic acids occurring in bile.
Identifier: GO:0032052
Parent terms: is a monocarboxylic acid binding
Child terms with annotated genes: lithocholic acid binding (2); chenodeoxycholic acid binding (1)
